# recombinational repair

Organism: Dictyostelium discoideum
Source: Gene Ontology annotations
Aspect: biological process
Evidence codes: IBA biological aspect of ancestor; IEA electronic annotation

A DNA repair process that involves the exchange, reciprocal or nonreciprocal, of genetic material between the broken DNA molecule and a homologous DNA region.

Genes annotated directly (4):
- DDB_G0274901 (hypothetical protein): involved in, IBA
- DDB_G0282151 (hypothetical protein): involved in, IEA
- mgm101 (mitochondrial genome maintenance protein): involved in, IBA
- recA (DNA recombination protein): involved in, IBA

Further genes annotated to more specific terms (60):
blm, cdc45, DDB_G0268092, DDB_G0269406, DDB_G0270428, DDB_G0272384, DDB_G0273139, DDB_G0273611, DDB_G0274195, DDB_G0274275, DDB_G0274351, DDB_G0274841, DDB_G0276689, DDB_G0276977, DDB_G0277533, DDB_G0279107, DDB_G0279223, DDB_G0279231, DDB_G0283099, DDB_G0284139, DDB_G0284175, DDB_G0284227, DDB_G0284387, DDB_G0284507, DDB_G0285287,
DDB_G0285657, DDB_G0287069, DDB_G0287071, DDB_G0287633, DDB_G0289341, DDB_G0293300, DDB_G0293414, DDB_G0293624, ercc4, exdl2A, exdl2B, exo1, gins2, gins4, hus1, mcm2, mcm3, mcm4, mcm5, mcm6, mcm7, mcm8, mcm9, mre11, mus81,
polZ, ppp4C, rad54, rad54b, rfa1, smc5, smc6, wrn, xrcc2, xrcc3

Identifier: GO:0000725
Parent terms: is a DNA repair; is a DNA recombination
Child terms with annotated genes: double-strand break repair via homologous recombination (60); mitochondrial double-strand break repair via homologous recombination (1)
